# HCC44-lung

Organism: Homo sapiens
Source: Enrichr library Achilles fitness
Set type: genes whose shRNA knockdown changes the fitness of a cancer cell line more than in other lines
Resource: http://www.broadinstitute.org/achilles

Fitness increased (130):
AASDHPPT, ACSL6, ADH6, AGAP6, ARCN1, ARNT, BCLAF1, BIRC8, BLOC1S5-TXNDC5, BMP2K, CASP5, CCL25, CCL8, CCT5, CDA, CDKN1C, CKM, CLK1, CNTF, CNTRL, CPT1B, CWC15, CXCL1, CYP51A1, DLL3,
DPP9, DRD2, DRD4, DYNLL1, EEF2, EFEMP1, EID2, ELOB, ENPP5, EP300, EPC1, ERI1, ETV6, FGD4, FIP1L1, GLP2R, GPR143, GTF3C4, HNF4G, HPGDS, HYLS1, IKBKG, IMPG2, INSM2, IQGAP1,
IRF4, ISL1, ITGB3BP, KCNA6, KCNJ2, KCNK10, KDM4A, KIF16B, KISS1R, KMT2C, KRT6A, LOC731605, LRP11, MADD, MAP4K3, MAPK4, MLKL, MRGPRF, MS4A2, NFKBIA, NPRL2, NR5A1, NRG1, OR2L13, OR52L1,
PAFAH1B1, PARP16, PAX9, PCDHA8, PDE6G, PFAS, PPP4R1, PRKAR2A, PSIP1, PSMB5, PSME1, PSTPIP2, PTGS2, RAB17, RAB23, RABEP1, RGS18, RHD, RNF217, RPTOR, RWDD2A, SCAP, SLC12A1, SLC12A2, SLC26A6,
SLC2A5, SLC4A8, SLCO4A1, SSRP1, STARD8, STX6, TAF2, TBC1D2B, TCN2, TMEM209, TPO, TRIM33, TSPAN17, TXNDC5, UBE2J1, UBE3B, UGT1A1, UGT1A7, USP1, USP6, WFDC10B, ZBTB25, ZFP91-CNTF, ZFR, ZNF497,
ZNF573, ZNF672, ZNF708, ZNF714, ZNF793

Fitness decreased (63):
ACTC1, ADCY7, ADGRE1, ADGRL2, AGTR1, AKR1C3, AP4S1, ARPC1B, ASPH, ATP13A2, ATP5F1D, BCL2L1, BST2, CADM3, CALML5, CASP8AP2, CEPT1, CKAP5, CNOT7, DBH, E2F3, EDF1, EGFL6, ENPP6, ETNK1,
FMNL1, FZD8, GTSE1, HAUS1, HCCS, HDAC1, HSDL2, IARS2, IGF2BP1, IL12A, ITGAV, JADE1, KIF13B, LAMA3, LILRP2, LOC647208, MNT, MTRR, NUDT7, PI4KA, PI4KAP1, PI4KAP2, PLD6, PMS2, PNPLA5,
POLR1C, PRKCI, PSMA4, PTER, RP1, SHC1, SMG6, SRGAP2, SUB1, TGFB1, TSC22D4, UBR5, WSB2
